Gene set: MP:0008872 abnormal physiological response to xenobiotic
Species: Mus musculus
Database: Enrichr library MGI Mammalian Phenotype 2017
Set type: genes associated with a phenotype

Genes (66):
Ache, Acvrl1, Adrb1, Adrb3, Agtr1a, Ank2, Asah1, Asic3, Cacna1a, Cckbr, Ccr7, Cdk5r1, Cyp1a1, Cyp1a2, Cyp2e1, Drd3, Egln3, Egr1, Eif2b5, Esr1, F2rl1, Gabra1, Gata1, Ghsr, Gpr55,
Grin1, Gstm5, Hprt1, Ier3, Il4, Kcne3, Kcnq3, Mapk9, Mir144, Mir451a, Mpg, Ncor2, Nfe2l2, Nherf1, Nos1, Nr1i2, Nr3c1, Nts, Park7, Pofut2, Ppp1r1b, Ptger1, Ptger3, Ryr1, Slc12a3,
Slc22a1, Slc4a1, Slc4a8, Slc6a2, Slc6a3, Smad3, Smpd1, Taar1, Tacr1, THUMPD3-AS1, Tlr5, Trim32, Trp53, Trpv1, Ucp1, Vav2
